RASSF6 (Homo sapiens): relations recorded in curated interaction databases

RASSF6 interacts with AMY1A (IntAct/BioGRID) [PMID 24366813]; AMY1B (IntAct/BioGRID) [PMID 24366813]; AMY1C (IntAct/BioGRID) [PMID 24366813]; CDK3 (BioGRID) [PMID 36736316]; DLG1 (IntAct) [PMID 24550280]; HECTD1 (BioGRID) [PMID 26186194]; KDM3A (IntAct/BioGRID) [PMID 26186194, 28514442, 33961781]; MDM2 (BioGRID) [PMID 24003224, 29931788]; MOAP1 (BioGRID) [PMID 19797269]; SAV1 (BioGRID) [PMID 19797269]; STK3 (IntAct/BioGRID) [PMID 19797269, 20920251, 24366813, 26186194, 28514442, 33961781 and 1 more]; STK4 (IntAct/BioGRID) [PMID 20920251, 24366813, 26186194, 28514442, 33961781, 35271311 and 1 more]; UNC119 (BioGRID) [PMID 29931788].